Disease: fetal akinesia deformation sequence 3
Species: Homo sapiens
Database: GenCC gene-disease validity submissions
Identifier: MONDO:0100103

Genes (1):
- DOK7 (docking protein 7): limited (autosomal recessive, Ambry Genetics); strong (autosomal recessive, Labcorp Genetics (formerly Invitae)) PMID:16794080 PMID:18626973
